CTF1
Homo sapiens, Harmonizome dataset MotifMap Predicted Transcription Factor Targets

cardiotrophin 1. The protein encoded by this gene is a secreted cytokine that induces cardiac myocyte hypertrophy in vitro. It has been shown to bind and activate the ILST/gp130 receoptor. Two transcript variants encoding different isoforms have been found for this gene. [provided by RefSeq, Dec 2008] (NCBI Entrez Gene Database, 1489)

Set type: transcription factor
Association: target gene-transcription factor associations predicted using known transcription factor binding site motifs
Measurement: association by computational motif search

Genes (166):
ABCC5-AS1, ABHD16A, ACOT11, ADAM23, ADAMTS9, ADAMTSL1, ADGRG1, ADGRL2, ADORA1, AKAP1, AKIRIN1, ANK2, AP2A1, AR, ARHGAP24, ARID1A, ARID4A, ATP2B4, ATXN7L1, B3GALT2, B4GALT3, BCAP31, BCL11A, CA7, CAPG,
CASKIN2, CASZ1, CBFA2T2, CCDC25, CCDC9B, CLDN2, CLTC, COA3, COL1A2, CREB5, CYP1A2, DGKD, DNAJB4, DUSP18, DUSP6, EDN1, EVA1C, FAM131A, FAM181A, FBXL9P, FER, FGF11, FOXA3, FOXJ1, FRMD4B,
FYB2, GADD45A, GARIN1B, GCHFR, GDPD2, GJB4, GNG2, GPR119, GPX2, GULP1, HBP1, HIF3A, HIPK1, HOXA-AS3, IFI44, IL10RB, IL1RAP, IL6, INSRR, IQCF6, IVNS1ABP, JCHAIN, KAZALD1, KCNK2, KLF5,
KRT42P, LINC00486, LINC02817, LMNA, LOC100505718, LOC285847, LRP1, MARCHF3, MBNL1, MFSD6, MIR184, MIR3158-1, MIR3158-2, MIR3661, MIR3919, MIR548AV, MIR5695, MIR620, MLEC, MLF1, MOSPD1, MRPS18A, MSRB3, MTR, MUC1,
MUM1, MYO15B, MYO1B, MYO7A, NDUFAF1, NFE2L1, NFIA, NHSL3, NR1H4, NYX, PCDH9, PIK3R1, PIPOX, PLCB4, PLEKHA6, PLS3, POU2F2, PPIL1, PPM1D, PRNT, PTMA, PTPN12, RAI1, RARA, REM2,
RGN, RTP1, SCOC, SDCCAG8, SEMA4C, SERPINB7, SFN, SGMS1, SHISA8, SLC26A11, SLC38A10, SLC5A6, SLC7A6, SNORA28, SNORD112, SOX2-OT, SPRED1, SUPT3H, SYT8, TAMM41, TBC1D21, TEF, TGIF1, TGIF2, TGIF2-RAB5IF,
THRSP, THTPA, TMCC2, TMEM131L, TRAF3IP2, TTYH3, TUFT1, UGT8, UNC13C, VARS1, VIM, VWC2L, WDFY3, XIRP2, ZMAT4, ZNF593
